Set: TG(20:2n6/18:3(9Z,12Z,15Z)/22:5(7Z,10Z,13Z,16Z,19Z))
Species: Homo sapiens
Database: Harmonizome dataset HMDB Metabolites of Enzymes
Link: http://www.hmdb.ca/metabolites/HMDB53573
Set type: metabolite
Association: protein-metabolite associations by manual literature curation
Measurement: association by literature curation

Genes (34):
DGAT1 LIPC LIPA LPL PNPLA3 APOA5 LIPF MGLL CEL APOA1 CD36 APOE CPT1A PNPLA4 MTTP APOB MOGAT2 PNLIP SLC27A1 PNLIPRP1 LIPE MOGAT1 MOGAT3 DGAT2 CPT1B
APOC3 PNLIPRP2 CES1 LIPG APOA4 P4HB CETP PLB1 CPT2
